SUSD1 (Homo sapiens): relations recorded in curated interaction databases

SUSD1 interacts with ATF7IP (BIND/IntAct/HPRD) [PMID 15231748]; B4GAT1 (IntAct/BioGRID) [PMID 28514442, 33961781]; BAGE2 (BioGRID) [PMID 33961781]; C1QA (BioGRID) [PMID 33961781]; CCL19 (BioGRID) [PMID 33961781]; CD1A (BioGRID) [PMID 33961781]; CLEC2D (IntAct/BioGRID) [PMID 28514442, 33961781]; CRLF2 (BioGRID) [PMID 33961781]; CST9L (BioGRID) [PMID 33961781]; DEFA1 (IntAct/BioGRID) [PMID 28514442, 33961781]; DEFA1B (IntAct/BioGRID) [PMID 28514442, 33961781]; DEFB107A (BioGRID) [PMID 33961781]; DEFB107B (BioGRID) [PMID 33961781]; DEFB135 (BioGRID) [PMID 33961781]; DIPK1A (BioGRID) [PMID 33961781]; DNAJC25 (BioGRID) [PMID 33961781]; EDDM3A (BioGRID) [PMID 33961781]; EGFR (IntAct/BioGRID) [PMID 24189400]; FBXO2 (BioGRID) [PMID 33961781]; FBXO6 (BioGRID) [PMID 22268729]; G0S2 (BioGRID) [PMID 33961781]; GPIHBP1 (BioGRID) [PMID 33961781]; INSL5 (IntAct/BioGRID) [PMID 28514442, 33961781]; LMAN2L (IntAct/BioGRID) [PMID 28514442, 33961781]; MPPE1 (IntAct/BioGRID) [PMID 28514442, 33961781].
SUSD1 interacts with PATE1 (BioGRID) [PMID 33961781]; PSCA (BioGRID) [PMID 33961781]; PTPRK (IntAct/BioGRID) [PMID 26186194, 28514442, 33961781]; RLN1 (BioGRID) [PMID 33961781]; RNASE13 (IntAct/BioGRID) [PMID 26186194, 28514442, 33961781]; SCGB1D1 (IntAct/BioGRID) [PMID 28514442, 33961781]; SCGB2A2 (BioGRID) [PMID 33961781]; SFTPC (BioGRID) [PMID 33961781]; ST8SIA4 (IntAct/BioGRID) [PMID 28514442, 33961781]; TAFA2 (BioGRID) [PMID 33961781]; TMEM106A (BioGRID) [PMID 33961781]; VIRMA (BioGRID) [PMID 29507755]; YTHDC1 (BioGRID) [PMID 34048709].